# skeletal system development

Organism: Xenopus tropicalis
Source: Gene Ontology annotations
Aspect: biological process
Evidence codes: IBA biological aspect of ancestor; IEA electronic annotation; IMP mutant phenotype

The process whose specific outcome is the progression of the skeleton over time, from its formation to the mature structure. The skeleton is the bony framework of the body in vertebrates (endoskeleton) or the hard outer envelope of insects (exoskeleton or dermoskeleton).

Genes annotated directly (7):
- bmp7 (bone morphogenetic protein 7, gene 1): acts upstream of or within, IEA
- fgfr2 (fibroblast growth factor receptor 2): acts upstream of or within, IEA
- ift172 (intraflagellar transport 172): acts upstream of or within, IMP PMID:34548398
- ift70a (intraflagellar transport 70a): acts upstream of or within, IMP PMID:34548398
- ift80 (intraflagellar transport 80): acts upstream of or within, IMP PMID:34548398
- nkx3-2 (NK3 homeobox 2): acts upstream of or within, IEA
- pkdcc.2 (protein kinase domain containing, cytoplasmic): acts upstream of or within, IEA | involved in, IBA

Genes annotated directly: involved in, IBA (15):
hapln4, hapln1, tfap2a, hapln3, pkdcc, mmp16, col1a2, ncan, vcan, bcan, mmp14, LOC100488932, acan, emid1, XB1001094

Further genes annotated to more specific terms (62):
- ankrd11 (ankyrin repeat domain 11)
- bglap (bone gamma-carboxyglutamate protein)
- bglap2 (bone gamma-carboxyglutamate (gla) protein (osteocalcin) 2)
- bmpr1b (bone morphogenetic protein receptor type 1B)
- ccn3 (cellular communication network factor 3)
- col11a1 (collagen type XI alpha 1 chain)
- col11a2 (collagen type XI alpha 2)
- col1a1 (collagen, type I, alpha 1)
- col3a1 (collagen, type III, alpha 1 (Ehlers-Danlos syndrome type IV, autosomal dominant))
- col5a1 (collagen, type V, alpha 1)
- col5a3 (collagen type V alpha 3)
- ctdspl2 (CTD small phosphatase like 2)
- ddrgk1 (DDRGK domain containing 1)
- dlx1 (distal-less homeobox 1)
- dlx2 (distal-less homeobox 2)
- dlx3 (distal-less homeobox 3)
- dlx5 (distal-less homeobox 5)
- epyc (epiphycan)
- fuz (fuzzy planar cell polarity protein)
- hoxa11 (homeobox A11)
- hoxa3 (homeobox A3)
- hoxa4 (homeobox A4)
- hoxa9 (homeobox A9)
- hoxb3 (homeobox B3)
- hoxb4 (homeobox B4)
- hoxb9 (homeobox B9)
- hoxc11 (homeobox C11)
- hoxc3 (homeobox C3)
- hoxc5 (homeobox C5)
- hoxd11 (homeobox D11)
- hoxd3 (homeobox D3)
- hoxd4 (homeobox D4)
- hoxd9 (homeobox D9)
- ifitm5 (interferon induced transmembrane protein 5)
- mustn1 (musculoskeletal, embryonic nuclear protein 1)
- nipbl (NIPBL, cohesin loading factor)
- nog (noggin)
- nog2 (noggin 2)
- nog4 (noggin 4)
- ogn (osteoglycin)
- optc (opticin)
- otor (otoraplin)
- paip2b (poly(A) binding protein interacting protein 2B)
- pdgfra (platelet derived growth factor receptor alpha)
- phospho1 (phosphatase, orphan 1)
- rac1 (Rac family small GTPase 1)
- rflna (refilin A)
- rflnb (refilin B)
- runx1 (RUNX family transcription factor 1)
- runx2 (RUNX family transcription factor 2)
- runx3 (RUNX family transcription factor 3)
- sema4d (semaphorin 4D)
- snorc (secondary ossification center associated regulator of chondrocyte maturation)
- sox5 (SRY-box 5)
- sox6 (SRY-box 6)
- sox9 (SRY-box 9)
- sulf1 (sulfatase 1)
- sulf2 (sulfatase 2)
- tgm2 (transglutaminase 2)
- tsku (tsukushi, small leucine rich proteoglycan)
- ucma (upper zone of growth plate and cartilage matrix associated)
- ventx2 (VENT homeobox 2 gene 1)

Identifier: GO:0001501
Synonyms: skeletal development
Parent terms: is a system development; is a animal gross anatomical part developmental process
Child terms with annotated genes: skeletal system morphogenesis (36); embryonic skeletal system development (27); cartilage development (24); bone development (15)
